Organism: Mus musculus
Source: MSigDB 2026.2.Mm, GO biological process

Members (11):
- AI182371 (expressed sequence AI182371)
- Cd200 (CD200 molecule)
- Cd200r1 (CD200 receptor 1)
- Cyp19a1 (cytochrome P450, family 19, subfamily a, polypeptide 1)
- Emilin1 (elastin microfibril interfacer 1)
- Hc (hemolytic complement)
- Mif (macrophage migration inhibitory factor (glycosylation-inhibiting factor))
- Mmp28 (matrix metallopeptidase 28 (epilysin))
- Ptger2 (prostaglandin E receptor 2 (subtype EP2))
- Slamf8 (SLAM family member 8)
- Stap1 (signal transducing adaptor family member 1)

Set: GOBP_NEGATIVE_REGULATION_OF_MACROPHAGE_MIGRATION
negative regulation of macrophage migration
Exact source: GO:1905522
